Organism: Homo sapiens
Source: DrugCentral

Targets (16):
- ADRA2A (adrenoceptor alpha 2A): pKi 6.066; gpcr
- ADRA2B (adrenoceptor alpha 2B): pKi 7.456; gpcr
- ADRA2C (adrenoceptor alpha 2C): pKi 6.538; gpcr
- ADRB1 (adrenoceptor beta 1): pKi 5.301; gpcr
- ADRB2 (adrenoceptor beta 2): pKi 5.301; gpcr
- DRD2 (dopamine receptor D2): pKi 6.94; gpcr
- DRD3 (dopamine receptor D3): pKi 6.602; gpcr
- HRH1 (histamine receptor H1): antagonist; pKi 5.6; gpcr
- HTR1A (5-hydroxytryptamine receptor 1A): antagonist; pKi 5.6; gpcr
- HTR1B (5-hydroxytryptamine receptor 1B): antagonist; pKi 6.2; gpcr
- HTR1D (5-hydroxytryptamine receptor 1D): antagonist; pKi 6.8; gpcr
- HTR1E (5-hydroxytryptamine receptor 1E): pKi 5.301; gpcr
- HTR1F (5-hydroxytryptamine receptor 1F): pKi 5.301; gpcr
- HTR2A (5-hydroxytryptamine receptor 2A): antagonist; pKi 8.3; gpcr
- HTR2B (5-hydroxytryptamine receptor 2B): pKi 7.324; gpcr
- HTR2C (5-hydroxytryptamine receptor 2C): pKi 6.644; gpcr

Compound: pipamperone
